GO term: poly(A)-specific ribonuclease activity
Species: Arabidopsis thaliana
Database: Gene Ontology annotations
Description: Catalysis of the exonucleolytic cleavage of poly(A) to 5'-AMP.
Identifier: GO:0004535
Synonyms: poly(A)-specific RNase activity
Parent terms: is a 3'-5'-RNA exonuclease activity
Aspect: molecular function
Evidence codes: EXP inferred from experiment; IBA biological aspect of ancestor; IEA electronic annotation

Genes annotated directly (2):
- AT1G31500 (DNAse I-like superfamily protein): enables, EXP PMID:26619288; IEA
- AT4G30900 (DNAse I-like superfamily protein): enables, IBA

Genes annotated directly: enables, IEA; IBA (11):
AT1G06450, AT1G15920, AT1G27820, AT1G27890, AT1G61470, AT1G80780, AT2G32070, AT3G44240, AT5G10960, CAF1a, CAF1b

Genes annotated directly: enables, IEA (7):
- AT1G73875 (DNAse I-like superfamily protein)
- AHG2 (Polynucleotidyl transferase, ribonuclease H-like superfamily protein)
- AT3G18500 (DNAse I-like superfamily protein)
- AT5G11350 (DNAse I-like superfamily protein)
- AT3G58580 (DNAse I-like superfamily protein)
- AT3G25430 (Polynucleotidyl transferase, ribonuclease H-like superfamily protein)
- AT3G58560 (DNAse I-like superfamily protein)
